Organism: Homo sapiens
Source: miEAA, GO Annotations indirect mature

microRNAs (102):
hsa-let-7g-5p hsa-miR-4458 hsa-miR-4505 hsa-miR-3689a-3p hsa-miR-6513-5p hsa-miR-199b-3p hsa-miR-450a-1-3p hsa-miR-3689b-3p hsa-miR-665 hsa-miR-1233-3p hsa-miR-30c-1-3p hsa-miR-7162-3p hsa-miR-4430 hsa-miR-1225-3p hsa-miR-6825-5p hsa-miR-1255a hsa-miR-4668-5p hsa-miR-6744-5p hsa-miR-7111-5p hsa-miR-4433a-3p hsa-miR-6807-5p hsa-miR-4723-5p hsa-miR-199a-3p hsa-miR-4652-3p hsa-miR-101-3p
hsa-miR-149-3p hsa-miR-6842-3p hsa-miR-6779-5p hsa-miR-3661 hsa-miR-26b-5p hsa-miR-6870-5p hsa-miR-30c-2-3p hsa-miR-3173-3p hsa-miR-1255b-5p hsa-miR-6785-5p hsa-miR-145-5p hsa-miR-98-5p hsa-miR-30b-3p hsa-miR-3652 hsa-miR-524-5p hsa-miR-6797-5p hsa-miR-5582-5p hsa-miR-6840-3p hsa-miR-7160-5p hsa-miR-4716-3p hsa-miR-3689c hsa-miR-136-3p hsa-miR-3682-3p hsa-miR-199b-5p hsa-let-7i-5p
hsa-miR-4666a-3p hsa-miR-6884-5p hsa-let-7b-3p hsa-miR-7106-5p hsa-miR-144-5p hsa-miR-4266 hsa-miR-631 hsa-miR-6891-5p hsa-miR-3913-5p hsa-miR-1249-5p hsa-miR-381-3p hsa-miR-1-3p hsa-miR-202-3p hsa-let-7a-3p hsa-miR-6799-5p hsa-miR-124-3p hsa-miR-4478 hsa-miR-300 hsa-let-7e-5p hsa-miR-605-3p hsa-miR-215-5p hsa-miR-4728-5p hsa-miR-5698 hsa-let-7f-1-3p hsa-miR-4779
hsa-miR-6788-5p hsa-miR-6894-5p hsa-miR-199a-5p hsa-miR-98-3p hsa-miR-6794-5p hsa-miR-5787 hsa-let-7c-5p hsa-let-7b-5p hsa-let-7a-5p hsa-miR-4457 hsa-miR-6883-5p hsa-miR-181a-5p hsa-miR-485-5p hsa-miR-4695-5p hsa-miR-1287-5p hsa-miR-520d-5p hsa-let-7f-5p hsa-miR-3122 hsa-miR-6780a-5p hsa-miR-4500 hsa-miR-1273h-5p hsa-miR-30a-5p hsa-miR-3929 hsa-miR-647 hsa-miR-887-5p
hsa-let-7d-5p hsa-miR-192-5p

microRNA set: renal filtration (GO:0097205)
